# Acute myeloid leukaemia with myelodysplasia-related features ORPHA:86845

Organism: Homo sapiens
Source: Enrichr library Orphanet Augmented 2021
Set type: genes associated with a disease
Resource: http://www.orphadata.org/

Genes (101):
- ACAP2 (ArfGAP with coiled-coil, ankyrin repeat and PH domains 2)
- AKAP13 (A-kinase anchoring protein 13)
- AL023806
- ALPK1 (alpha kinase 1)
- ANKRD12 (ankyrin repeat domain 12)
- ANKRD44 (ankyrin repeat domain 44)
- AP000769
- ARHGAP15 (Rho GTPase activating protein 15)
- ARID4A (AT-rich interaction domain 4A)
- ATAD2B (ATPase family AAA domain containing 2B)
- ATXN7 (ataxin 7)
- BACH1 (BTB domain and CNC homolog 1)
- BAZ2B (bromodomain adjacent to zinc finger domain 2B)
- BIRC6 (baculoviral IAP repeat containing 6)
- BLTP1 (bridge-like lipid transfer protein family member 1)
- BRD10 (bromodomain containing 10)
- CCDC30 (coiled-coil domain containing 30)
- CENPC (centromere protein C)
- CEP350 (centrosomal protein 350)
- CFLAR (CASP8 and FADD like apoptosis regulator)
- CHD2 (chromodomain helicase DNA binding protein 2)
- CLEC7A (C-type lectin domain containing 7A)
- CR1 (complement C3b/C4b receptor 1 (Knops blood group))
- CREBRF (CREB3 regulatory factor)
- CYB5R4 (cytochrome b5 reductase 4)
- CYSLTR1 (cysteinyl leukotriene receptor 1)
- DENND4A (DENN domain containing 4A)
- DICER1 (dicer 1, ribonuclease III)
- ELF2 (E74 like ETS transcription factor 2)
- EPC1 (enhancer of polycomb 1)
- EYS (EGF-like photoreceptor maintenance factor)
- FAM228B (family with sequence similarity 228 member B)
- FCRL5 (Fc receptor like 5)
- FRYL (FRY like transcription coactivator)
- GDAP2 (ganglioside induced differentiation associated protein 2)
- HELB (DNA helicase B)
- HELZ (helicase with zinc finger)
- HERC1 (HECT and RLD domain containing E3 ubiquitin protein ligase family member 1)
- HIPK3 (homeodomain interacting protein kinase 3)
- HYCC2 (hyccin PI4KA lipid kinase complex subunit 2)
- IGSF6 (immunoglobulin superfamily member 6)
- INO80D (INO80 complex subunit D)
- ITSN2 (intersectin 2)
- JAK2 (Janus kinase 2)
- JMJD1C (jumonji domain containing 1C)
- KAT6A (lysine acetyltransferase 6A)
- KDM5A (lysine demethylase 5A)
- KIAA0825 (KIAA0825)
- KLRD1 (killer cell lectin like receptor D1)
- KMT2C (lysine methyltransferase 2C)
- KMT2E (lysine methyltransferase 2E (inactive))
- LCOR (ligand dependent nuclear receptor corepressor)
- LNPEP (leucyl and cystinyl aminopeptidase)
- LYST (lysosomal trafficking regulator)
- MAP3K1 (mitogen-activated protein kinase kinase kinase 1)
- MAP3K2 (mitogen-activated protein kinase kinase kinase 2)
- MBD5 (methyl-CpG binding domain protein 5)
- MCM9 (minichromosome maintenance 9 homologous recombination repair factor)
- MDM4 (MDM4 regulator of p53)
- MORC3 (MORC family CW-type zinc finger 3)
- MXD1 (MAX dimerization protein 1)
- N4BP2L2 (NEDD4 binding protein 2 like 2)
- NAIP (NLR family apoptosis inhibitory protein)
- NCOA1 (nuclear receptor coactivator 1)
- NCOA2 (nuclear receptor coactivator 2)
- NIN (ninein)
- NIPBL (NIPBL cohesin loading factor)
- PARP15 (poly(ADP-ribose) polymerase family member 15)
- PHC3 (polyhomeotic homolog 3)
- PIAS1 (protein inhibitor of activated STAT 1)
- POU5F2 (POU domain class 5, transcription factor 2)
- PTPRC (protein tyrosine phosphatase receptor type C)
- RC3H1 (ring finger and CCCH-type domains 1)
- REL (REL proto-oncogene, NF-kB subunit)
- RICTOR (RPTOR independent companion of MTOR complex 2)
- SENP7 (SUMO specific peptidase 7)
- SETD2 (SET domain containing 2, histone lysine methyltransferase)
- SETX (senataxin)
- SLC12A6 (solute carrier family 12 member 6)
- SLFN12L (schlafen family member 12 like)
- SMCHD1 (structural maintenance of chromosomes flexible hinge domain containing 1)
- SMG1P1 (SMG1 pseudogene 1)
- SMG1P3 (SMG1 pseudogene 3)
- SOS2 (SOS Ras/Rho guanine nucleotide exchange factor 2)
- SPG11 (SPG11 vesicle trafficking associated, spatacsin)
- SSH2 (slingshot protein phosphatase 2)
- SULT1B1 (sulfotransferase family 1B member 1)
- TCP11L2 (t-complex 11 like 2)
- TET2 (tet methylcytosine dioxygenase 2)
- TUT7 (terminal uridylyl transferase 7)
- UBR2 (ubiquitin protein ligase E3 component n-recognin 2)
- USF3 (upstream transcription factor family member 3)
- USP15 (ubiquitin specific peptidase 15)
- VCPIP1 (valosin containing protein interacting protein 1)
- VPS13B (vacuolar protein sorting 13 homolog B)
- VPS13C (vacuolar protein sorting 13 homolog C)
- XRN1 (5'-3' exoribonuclease 1)
- ZBTB37 (zinc finger and BTB domain containing 37)
- ZNF292 (zinc finger protein 292)
- ZNF407 (zinc finger protein 407)
- ZNF800 (zinc finger protein 800)
